CDK9 (cyclin dependent kinase 9)
Homo sapiens, KEA3, Cheng.PPI library

Content: binding partners compiled by Cheng and colleagues

Interacting proteins (124):
AFF4 AR ARID3B ATP1A1 ATP7B ATR ATRIP BCL10 BRD4 CASK CCAR2 CCDC87 CCNK CCNT1 CCNT2 CCT3 CCT4 CCT5 CCT8 CDC34 CDC37 CDC7 CDC73 CDK7 CDK8
CKAP5 CLSPN CNOT9 CSNK2B CTDP1 CTDSPL CUL1 DDX5 DHX30 ELAVL1 ELL2 EXOSC5 GATA6 GRN GTF2F1 HEXIM1 HEXIM2 HLTF HNRNPA0 HNRNPA1 HNRNPH1 HNRNPR HSP90AA1 HSP90AB1 HSPA1A
HSPA2 HSPA5 HSPA6 HTATSF1 IGF2BP1 IGF2BP2 IL6ST ILF2 KPNA2 LARP7 MARS1 MATR3 MDFIC MDM2 MED1 MED12 MED21 MED28 MEPCE MLLT1 MLLT3 MRPS27 MSH2 MYBL2 MYC
NBN NFKB1 NR2E3 NUFIP1 PAF1 PCBP2 PGC PIN1 PMS1 POLR2A RAD21 RB1 RBBP7 RBM39 RELA RFC4 RMND5B RPN1 RPS4X RUVBL1 RUVBL2 S100A9 SERPINH1 SKP1 SKP2
SMAD3 SNW1 STAT3 STK36 SUPT16H SUPT5H SYNCRIP TAF7 TAL1 TAT TCEA1 TERF2 TP53 TRAF2 TRIM28 TRIM33 TRIP12 TUBB4B UBE2A UBL4A UBR5 YBX1 ZC3H13 ZMYM6
